DISEASES Curated Gene-Disease Association Evidence Scores
Organism: Homo sapiens
Source: Harmonizome
disease gene evidence scores by manual literature curation

## crigler-najjar syndrome
A bilirubin metabolic disorder that involves a build up of bilirubin as bilirubin is not being broken down as a result of a lack or deficiency of the enzyme uridine diphosphate glycosyltransferase (UGT). (Human Disease Ontology, DOID_3803)
Genes: UGT1A1

## tuberous sclerosis
OMIM mapping confirmed by DO. [LS]. (Human Disease Ontology, DOID_13515)
Genes: TSC1, TSC2

## idiopathic juvenile osteoporosis
An osteoporosis with no known cause that is characterized by pain in the back and extremities, walking difficulties, multiple fractures, and radiological evidence of osteoporosis. (Human Disease Ontology, DOID_12559)
Genes: LRP5

## primary pulmonary hypertension
A chronic pulmonary heart disease characterized by an increase of blood pressure in the pulmonary artery, pulmonary vein, or pulmonary capillaries, among others, has symptoms shortness of breath, dizziness, fainting, leg swelling. (Human Disease Ontology, DOID_14557)
Genes: BMPR2

## nevoid basal cell carcinoma syndrome
OMIM mapping confirmed by DO. [SN]. (Human Disease Ontology, DOID_2512)
Genes: PTCH1

## hypokalemic periodic paralysis
OMIM mapping confirmed by DO. [SN]. (Human Disease Ontology, DOID_14452)
Genes: CACNA1S, SCN4A

## cyclic hematopoiesis
OMIM mapping confirmed by DO. [SN]. (Human Disease Ontology, DOID_5339)
Genes: ELANE

## chronic myeloproliferative disease
A myeloma that is characterized by a group of slow growing blood cancers in which large numbers of abnormal red blood cells, white blood cells, or platelets grow and spread in the bone marrow and the peripheral blood. (Human Disease Ontology, DOID_2226)
Genes: CALR, JAK2, MPL, TET2, THPO

## bloom syndrome
OMIM mapping confirmed by DO. [SN]. (Human Disease Ontology, DOID_2717)
Genes: BLM

## pyruvate decarboxylase deficiency
A carbohydrate metabolic disorder characterized by the buildup of lactic acid in the body and a variety of neurological problems and caused by a deficiency of one of the three enzymes in the pyruvate dehydrogenase complex. (Human Disease Ontology, DOID_3649)
Genes: DLAT, PDHA1, PDHB, PDHX, PDP1

## larsen syndrome
An autosomal dominant disease that is characterized by large-joint dislocations and characteristic craniofacial abnormalities. (Human Disease Ontology, DOID_14764)
Genes: FLNB

## brachial plexus neuropathy
Genes: SEPTIN9

## congenital generalized lipodystrophy
OMIM mapping confirmed by DO. [SN]. (Human Disease Ontology, DOID_0050585)
Genes: AGPAT2, BSCL2, CAV1, CAVIN1

## sensory system cancer
A nervous system cancer that is located_in the sensory system. (Human Disease Ontology, DOID_0060116)
Genes: RB1

## williams-beuren syndrome
OMIM mapping confirmed by DO. [LS]. (Human Disease Ontology, DOID_1928)
Genes: BAZ1B, LIMK1

## keratosis follicularis
OMIM mapping confirmed by DO. [SN]. (Human Disease Ontology, DOID_2734)
Genes: ATP2A2

## chronic pulmonary heart disease
Genes: BMPR2

## adolescence-adult electroclinical syndrome
An electroclinical syndrome with onset in adolescence and adulthood. (Human Disease Ontology, DOID_0050705)
Genes: CACNB4, CLCN2, EFHC1, GABRA1, GABRD

## paget's disease of bone
A bone formation disease that has_material_basis_in hyperactive osteoclast which results_in abnormal osteoblast bone formation located_in skull, located_in pelvis, located_in vertebral column, located_in set of limbs. (Human Disease Ontology, DOID_5408)
Genes: SQSTM1, TNFRSF11A, TNFRSF11B

## norum disease
OMIM mapping confirmed by DO. [SN]. (Human Disease Ontology, DOID_1391)
Genes: LCAT

## pallister-hall syndrome
OMIM mapping confirmed by DO. [SN]. (Human Disease Ontology, DOID_9248)
Genes: GLI3

## rothmund-thomson syndrome
OMIM mapping confirmed by DO. [SN]. (Human Disease Ontology, DOID_2732)
Genes: RECQL4

## cholesterol ester storage disease
Genes: LIPA

## alexander disease
A leukodystrophy that is characterized by the destruction of white matter and the formation of Rosenthal fibers consisting of abnormal clumps of protein that accumulate in astrocytes. (Human Disease Ontology, DOID_4252)
Genes: GFAP

## gamma-amino butyric acid metabolism disorder
An amino acid metabolic disorder characterized by impairment of the GABA catabolic pathway. (Human Disease Ontology, DOID_0060176)
Genes: ALDH5A1

## oculocutaneous albinism
An autosomal recessive disease characterized by abnormal pigmentation of the skin, hair and eyes. (Human Disease Ontology, DOID_0050632)
Genes: MC1R, OCA2, SLC45A2, TYR, TYRP1

## diastrophic dysplasia
An osteochondrodysplasia that has_material_basis_in abnormal cartilage development due to mutations in the SLC26A2 gene which results_in short limb dwarfism. (Human Disease Ontology, DOID_14687)
Genes: SLC26A2

## pseudoxanthoma elasticum
An autosomal recessive disease characterized by the accumulation of deposits of calcium and other minerals in elastic fibers, which are a component of connective tissue, this can result in changes in the skin, eyes, cardiovascular system and gastrointestinal system. (Human Disease Ontology, DOID_2738)
Genes: ABCC6

## vascular skin disease
Genes: F12, ITPKC, SERPING1

## exophthalmos
An eye disease that is characterized by a bulging of the eye anteriorly out of the orbit. (Human Disease Ontology, DOID_9370)
Genes: PABPN1

